Gene list: LETM1
Species: Homo sapiens
Database: Harmonizome dataset Pathway Commons Protein-Protein Interactions
Description: leucine zipper-EF-hand containing transmembrane protein 1. This gene encodes a protein that is localized to the inner mitochondrial membrane. The protein functions to maintain the mitochondrial tubular shapes and is required for normal mitochondrial morphology and cellular viability. Mutations in this gene cause Wolf-Hirschhorn syndrome, a complex malformation syndrome caused by the deletion of parts of the distal short arm of chromosome 4. Related pseudogenes have been identified on chromosomes 8, 15 and 19. [provided by RefSeq, Oct 2009] (NCBI Entrez Gene Database, 3954)
Link: http://www.ncbi.nlm.nih.gov/gene/3954
Set type: interacting protein
Association: protein-protein associations from low-throughput or high-throughput protein-protein interaction data
Measurement: association by data aggregation

Genes (752):
AARS2, AASS, ABCB7, ABHD12, ACAD9, ACADVL, ACOT8, ACOT9, ACSL1, ACSL3, ACSL4, ACTB, ADRM1, AFDN, AFG3L2, AGK, AGO2, AGPS, AIFM1, AKAP8L, ALDH18A1, ALDH1B1, ALDH1L2, ALDH2, ALDH3A2,
ALG1, ALYREF, AMOTL1, ANAPC1, ANAPC5, AP1G1, AP2M1, APMAP, ARCN1, ARFGEF1, ARFGEF2, ARL8A, ARL8B, ASPH, ATAD3A, ATAD3B, ATG9A, ATP1A1, ATP1B3, ATP2A2, ATP2B4, ATP5F1A, ATP5F1B, ATP5F1C, ATP5F1D,
ATP5MF, ATP5MG, ATP5MK, ATP5PB, ATP5PD, ATP5PF, ATP5PO, ATR, ATXN10, ATXN2L, AUP1, AURKB, AZI2, B3GNT1, BAG2, BAX, BCAP31, BCS1L, BSG, BZW1, C12orf57, C1QBP, C3, CAD, CALCOCO2,
CALM1, CANX, CAPRIN1, CCDC124, CCDC47, CCDC85C, CCNC, CCT2, CCT3, CCT4, CCT5, CCT6A, CCT7, CDC42BPG, CDC42EP1, CDIPT, CDK19, CEPT1, CERS1, CFL1, CHCHD1, CHCHD3, CHCHD6, CHD4, CHP1,
CIP2A, CLCC1, CLN6, CLPB, CLPP, CLPTM1, CLPX, CLTA, COMT, COPA, COPB1, COPB2, COPG2, COQ8A, COX17, COX4I1, COX5A, COX6C, COXFA4, CPT2, CPVL, CSE1L, CSTF1, CUL7, CYB5B,
CYB5R3, CYP51A1, DAD1, DAP3, DARS1, DBT, DCAF7, DDB1, DDOST, DDX20, DDX28, DDX6, DHCR7, DHRS7, DHRS7B, DHX30, DLD, DNAJA1, DNAJA2, DNAJA3, DNAJA4, DNAJB1, DNAJB11, DNAJB12, DNAJC11,
DNAJC7, DPM1, DYNC1H1, DYNC1I2, DYNC1LI1, DYNC1LI2, ECH1, ECI1, ECPAS, EEF1B2, EEF1G, EEF2, EIF2S1, EIF3B, EIF3H, EIF3I, EIF4A1, ELOB, ELOC, EMD, EPHX1, EPRS1, ERAL1, ERLIN2, ERP44,
ESYT1, ESYT2, ETFA, FAF2, FAM162A, FAM186B, FANCD2, FANCI, FAR1, FARS2, FASTKD1, FASTKD2, FBXL16, FDFT1, FKBP8, FLAD1, FMR1, FOXK1, FOXK2, FXR2, GADD45GIP1, GANAB, GATAD2A, GCDH, GCN1,
GDPD1, GID8, GIGYF1, GLDC, GLUD1, GNB3, GNPAT, GOLGA2, GPAT4, GRPEL1, GRSF1, GTF3C1, GTF3C3, GTF3C5, GTF3C6, GTPBP10, HACD3, HADHA, HADHB, HARS2, HAX1, HDHD5, HEATR1, HECTD1, HIGD1A,
HK1, HLA-C, HM13, HMMR, HNRNPD, HNRNPDL, HNRNPF, HNRNPH1, HNRNPK, HNRNPM, HSD17B10, HSD17B12, HSP90AA1, HSP90AB1, HSPA1B, HSPA4, HSPA4L, HSPA6, HSPA8, HSPA9, HSPBP1, HSPD1, HSPH1, HUWE1, HYOU1,
IARS1, IFIH1, IGF2BP2, IKBKE, ILF3, IMMT, IMPDH2, IPO7, IPO8, IRAK1, IRF3, IRS4, ISCA1, KARS1, KDELR2, KLHDC2, KPNA2, KPNB1, KRTCAP2, LAGE3, LAMP1, LARS1, LATS2, LMAN1, LMAN2,
LMBR1, LNX2, LONP1, LPCAT1, LRPPRC, LRRC59, LYPLAL1, LZTR1, M6PR, MAD2L1, MAGED1, MAGED2, MAIP1, MALSU1, MARS1, MAT2A, MAVS, MBD3, MCAT, MCC, MCCC2, MCU, MDN1, ME2, MED12,
MED13, MED13L, MED14, MED15, MED16, MED17, MED20, MED23, MED24, MED25, MED26, MED27, MED29, MED4, MED8, MED9, METTL17, MGME1, MIB1, MICOS13, MLF2, MLLT11, MMAB, MMS19, MMUT,
MOB1A, MOGS, MON2, MOV10, MPDZ, MRM1, MRM3, MRPL1, MRPL10, MRPL11, MRPL12, MRPL13, MRPL14, MRPL15, MRPL16, MRPL17, MRPL18, MRPL19, MRPL2, MRPL20, MRPL21, MRPL22, MRPL24, MRPL27, MRPL28,
MRPL3, MRPL32, MRPL37, MRPL39, MRPL4, MRPL40, MRPL41, MRPL43, MRPL44, MRPL46, MRPL47, MRPL48, MRPL49, MRPL50, MRPL51, MRPL54, MRPL55, MRPL58, MRPL9, MRPS10, MRPS11, MRPS14, MRPS15, MRPS16, MRPS17,
MRPS18A, MRPS18B, MRPS2, MRPS21, MRPS22, MRPS23, MRPS24, MRPS25, MRPS26, MRPS27, MRPS28, MRPS30, MRPS31, MRPS34, MRPS35, MRPS5, MRPS6, MRPS7, MRPS9, MRRF, MTA1, MTA2, MTDH, MTG1, MTHFD2,
MTIF2, MTPAP, MTRES1, MTX1, NAP1L1, NCLN, NDUFA13, NDUFA5, NDUFA8, NDUFA9, NDUFAF3, NDUFAF4, NDUFS1, NDUFS2, NDUFS3, NDUFS7, NDUFS8, NDUFV1, NGRN, NIPSNAP1, NLRX1, NME4, NOA1, NOMO1, NOMO3,
NOP58, NRF1, NSDHL, NSUN4, NUCLEOLIN, NUP205, NUP210, NUP93, OAT, OPTN, OSBPL8, OSGEP, OXA1L, PABPC1, PALS1, PARD3, PARP1, PARS2, PATJ, PCBP1, PCBP2, PCCB, PCNA, PCYOX1, PDK3,
PELO, PGAM5, PGRMC1, PGRMC2, PHB1, PHB2, PHGDH, PI4KA, PIKFYVE, PLOD1, PMPCA, PMPCB, PNKD, PNMA2, PNPT1, POLDIP2, POLR2A, POLR2B, POLR2H, POLRMT, PPP2CA, PPP2CB, PPP2R1A, PPP2R1B, PPP2R2A,
PPP2R5C, PPP2R5E, PPP6C, PPP6R3, PPT1, PRDX4, PRDX5, PRKAR2A, PRKDC, PRORP, PRPF8, PSMC2, PSMC5, PSMC6, PSMD2, PSMD3, PSMD6, PTCD1, PTCD3, PTGES2, PTOV1, PTPN1, PTPN13, PTRH2, PUS1,
PUSL1, PYCR2, RAB10, RAB11A, RAB14, RAB1B, RAB21, RAB2A, RAB4A, RAB5B, RAB5C, RAB6A, RAB7A, RAB8A, RAD23A, RAD23B, RAI14, RANBP1, RANBP9, RARS1, RARS2, RBBP4, RBBP5, RBBP7, RBFA,
RCC1L, RCN2, RDH11, RDH13, RFC3, RFT1, RHBDD2, RPL12, RPL13, RPL14, RPL15, RPL17, RPL18, RPL19, RPL21, RPL22, RPL23, RPL23A, RPL24, RPL26, RPL27, RPL29, RPL3, RPL31, RPL35,
RPL36, RPL4, RPL5, RPL6, RPL7, RPL8, RPLP0, RPLP1, RPLP2, RPN1, RPN2, RPS14, RPS27, RPS28, RPS3A, RPS4X, RPS6, RPS7, RPSA, RPUSD3, RPUSD4, RTN4, RUVBL1, RUVBL2, S100A11,
SACM1L, SARS2, SCAMP3, SCCPDH, SCFD1, SCO2, SDF2L1, SDF4, SDHA, SEC22B, SEC61A1, SEC61B, SERBP1, SF3B3, SFXN1, SGK1, SHMT2, SKP1, SKP2, SLC16A1, SLC1A5, SLC25A1, SLC25A10, SLC25A11, SLC25A12,
SLC25A13, SLC25A18, SLC25A19, SLC25A21, SLC25A22, SLC25A3, SLC25A33, SLC25A4, SLC25A5, SLC25A6, SLC2A1, SLC37A4, SLC39A7, SLC3A2, SLC7A5, SLIRP, SMC1A, SMC3, SMC4, SNRPF, SPAG5, SPTLC1, SPTLC2, SRP68, SRP72,
SRPRB, SRSF2, SSBP1, SSR1, SSR3, SSR4, ST13, STAT1, STAT2, STAT3, STIP1, STOML2, STT3A, STT3B, STUB1, STXBP4, SUCLA2, SUPV3L1, SV2A, SYNCRIP, SYNGR1, SYNJ2BP, TAGLN2, TANK, TARS2,
TBC1D15, TBCD, TBK1, TBKBP1, TCP1, TECR, TEFM, TFAM, TFB1M, TFRC, THNSL1, THOC2, TIMM10, TIMM13, TIMM21, TIMM23, TIMM50, TIMMDC1, TM9SF2, TM9SF4, TMED10, TMED2, TMED9, TMEM109, TMEM161A,
TMEM205, TMEM33, TMLHE, TMPO, TMX1, TNPO1, TNPO2, TNPO3, TNS2, TOMM22, TOMM70, TOP1, TOR1AIP1, TP53, TRAF2, TRAFD1, TRAP1, TRIM28, TRIP13, TRMT10C, TRUB2, TTC1, TTI1, TUBA1A, TUBA1B,
TUBA1C, TUBB, TUBB2A, TUBB2B, TUBB3, TUBB4A, TUBB4B, TUBB6, TUFM, TWNK, TXLNA, TXN, UBC, UBE2C, UBE2S, UBE3C, UFL1, UNC45A, UQCRC1, UQCRC2, UQCRFS1, USP7, USP9X, UTRN, VAC14,
VAMP3, VAPA, VARS2, VAT1, VCP, VDAC1, VDAC2, VDAC3, VIM, WDR6, WRNIP1, XPO1, XPO5, XPOT, XRCC5, XRCC6, YARS2, YBX1, YME1L1, YWHAB, YWHAE, YWHAG, YWHAH, YWHAQ, YWHAZ,
ZMPSTE24, ZNG1F
